Organism: Danio rerio
Source: Alliance of Genome Resources disease annotations
Evidence codes: IEA electronic annotation

Associated genes (1):
- csf3r (colony stimulating factor 3 receptor): implicated via orthology, IEA based on CSF3R (Hsa)

Disease: chronic neutrophilic leukemia
A chronic leukemia characterized by neutrophilic leukocytosis with no detectable Philadelphia chromosome or BCR/ABL fusion gene.
Identifier: DOID:0080187
Synonyms: chronic neutrophilic leukemias
Parent terms: is a myeloid neoplasm; is a chronic leukemia
